Gene set: BATF::JUN
Species: Homo sapiens
Database: Harmonizome dataset JASPAR Predicted Human Transcription Factor Targets 2025
Link: https://jaspar.elixir.no/matrix/MA0462.3
Set type: transcription factor
Association: target gene-transcription factor associations predicted using known transcription factor binding site motifs
Measurement: association by computational motif search

Genes (1819):
GYG2, FAM25G, H4C15, OR51E2, OR51C1, RAPH1, NT5C1B-RDH14, KRTAP10-12, SLAMF9, PRR20E, CDH15, CLCA2, ZNF479, IQCF1, SFTPA2, OTULIN-DT, CD163L1, ZNF185, RELA, FPGT-TNNI3K, SUV39H1, LORICRIN, LMNB2, ZNF547, NANOS3,
OR4F17, GABPB2, CYB5R2, THOC6, ZNF614, DUSP13B, APOBEC2, PGAP1, NOL6, CTAGE8, MYOCOS, LONP1, RHOJ, LOXL2, VAMP4, KCTD18, CD68, CLCF1, OR9I1, KIF20B, CYP3A7-CYP3A51P, YLPM1, KRTAP10-11, RNASE7, NPPC,
CFAP45, LINC02268, IVL, ZBTB42, CWC27, GNG8, BTBD16, P4HA3, SLC19A1, TP53RK, SUPT20HL1, MPZ, BIN3, CT45A8, ATAD3C, NPM1, PTMS, CLDND1, CDC42SE1, KLRF2, VN1R2, TBC1D26, CREB3L4, RIMBP2, MFAP2,
NOC3L, POTEF, TMEM175, GLIS3, CNOT6, TRIM6-TRIM34, GCLC, IFI44, RAB36, DNAH8, OR9A4, PMCH, RND3, TMEM39B, HGD, AKR1C2, GPD2, ZNF516, ODAPH, VCY, PLAAT1, CTAGE9, CTAGE6, CD22, CLVS1,
ZXDB, OR10A6, SGK3, NIPAL4, ORMDL3, OR52B2, OR5BS1, AKR1B15, GPHRA, RASSF8, GTF2IRD1, UBC, ABCA13, OR5AR1, DNM3, EZH1, VEPH1, SLCO2B1, EMP1, TDRD3, ARHGEF7, PCDHGC5, LZTS1, SLC38A1, CDC42EP2,
NLRP4, BRIP1, S100A2, H3C7, PCDHGA2, PCDHB6, ZNF782, LNX1, LRRIQ3, FPGT, OSBPL10, UBE2E3, ZNF548, AMZ1, TRPC1, GRID2, MUC5AC, GCNT3, THSD4, ZC3H12A, TRIM54, DEFB116, CHGA, DUSP12, TPRX2,
RASSF6, PMPCB, SLC47A1, MED12, SSBP1, CES5A, RTF1, HLA-DOB, IL2RB, ATP1B4, H2AC11, TMEM273, KRTAP10-7, SLC28A1, GALNT18, OR1N1, BBS2, KRTAP5-7, CCL15, TRIM22, RPL22L1, ANKRD20A1, FAM110A, PRR23D2, ZFP37,
TCEAL6, LASP1, XYLB, BTBD19, CHURC1-FNTB, STK40, MC5R, ADRA1B, CT45A10, THOC3, ZNF429, NAPSA, LPXN, LRRC74A, ANGEL1, SOCS4, CDC73, NLRP1, DST, PFN2, ATAD1, OR56A3, CD36, STRA6, CRLF2,
NAB1, MED28, PLEKHF2, MRC1, FXYD2, PADI4, TNFSF11, L3MBTL3, SPRR2D, CACNA1D, CDH19, KRTAP21-3, DGKB, SPINK6, LRRC71, SLC35G2, CAPN2, ZNF138, PRAMEF11, SSU72L3, ARL14EPL, TRAF1, SLAMF8, SERPINH1, TMEM260,
NUF2, SPATA31D4, SPATA31D3, MUC22, RNF212B, SLU7, SPEM3, FPR2, TGFBR2, MPP4, OAS3, VPS72, CSF1, CDHR4, CRIPTO3, IFRD1, PDE8B, BBOX1, PI15, DHX34, EXOG, NDUFA2, TMEM255B, C1D, EFCAB10,
ZNF486, IL1A, ADH7, LILRB4, LGALS7B, ACRV1, CPA4, ZBTB47, SNRPA, SYNE2, GNG7, MIB2, PKHD1, USP26, OR10H1, GATB, TRAPPC8, MLPH, CD200R1, LIPE, IL19, TTC12, PATE4, SLC25A26, CAPN7,
RSPH14, MRPL37, CTAGE1, COLEC10, LY6G6F, LY6G6F-LY6G6D, DEFA5, CPA6, CCR7, RPL23, SNTN, F2RL2, BECN1, PYGO2, CDCA4, KRTAP2-2, GABRA2, OR4C45, YAE1, HTN3, SLC25A19, PTH1R, GTSF1L, ENTPD5, BBOF1,
ETDB, BET1, GTF2E2, MS4A5, KLF18, PRM3, TNFSF14, MMP2, MMP7, HTN1, CASP14, GDI2, SH3D19, FHIP1A, USP38, EPAS1, METTL6, KCNV1, CACNA1E, GAK, APOC3, ANKFN1, PRPS1L1, PFN1, KRTAP2-3,
MICALL1, ASDURF, FLNC, IL17B, LINC02762, CAMK4, OTOL1, DYRK1A, FGF13, LAMC2, YJU2B, CCL5, NFIA, GCLM, RNF10, LY6K, PPDPFL, LPA, DSPP, SNRNP200, NTNG2, ATF7IP2, SULT1B1, ACKR4, ARSH,
SPATA19, ZFYVE26, FCRL6, LYST, SNX29, NPIPB2, FRMPD2, LYPD1, TMA7B, PXDNL, PTPN6, IL26, IL9R, MX2, ANKDD1B, RPL15, LRRC28, OR8K3, XKR8, ZDHHC2, CRYGS, AGXT, ST3GAL4, NFAT5, ETDC,
MPIG6B, PADI1, SCGN, BABAM2, ERP29, PPT1, SPART, AQP3, SHISAL1, RFPL4B, CENPS-CORT, OR2T8, PRAMEF26, SMR3B, OPN4, KRTAP9-3, EIF5AL1, KRTAP9-8, KRTAP9-4, CDK9, SPINT4, EPHB3, TMEM265, OR4D1, ZNF93,
VWA3A, P2RX7, CDC16, MYZAP, TRAPPC11, RWDD4, AKR1C1, KRTAP20-1, RUNX1, GUCY2F, PLAC8L1, MUC13, CD84, FAR1, IFIT5, SLC28A2, GPR141, ANGPTL8, SPATC1, PRDX2, THSD8, MPDU1, ANTXRL, ESRP2, PCDHA5,
MRPL41, BLOC1S3, COL15A1, OR51F2, IMPACT, GSG1, CRYAB, RNASE1, COPS5, GATA6, DAPK2, CCRL2, TMEM234, CHMP5, BAG1, CRYBA2, MUL1, RAP1A, MAPKAP1, GABARAPL1, SMARCAL1, ZNF416, ATPAF2, CP, RHOD,
FER, CFHR5, PCNP, PLCL1, LILRB1, CDYL, IQCF6, TRIM26, AADAC, ZNF212, SLC45A2, LAX1, CMPK2, SAXO1, RRAGA, KLK9, STH, DDX27, LRIG3, ZSCAN21, USP17L21, PRAMEF8, USP17L19, USP17L17, USP17L12,
USP17L18, IFT88, MAX, ZNF630, ITM2B, OR1J1, STK4, ZNF41, OR4D10, CD46, N4BP1, VPS8, FBXO8, TXK, HCRT, PLPPR5, STOML1, PML, ZFAND3, KCNK1, IFITM10, OPCML, SRP72, ABCB4, TIMP1,
HPX, KCNMB3, CLIC3, ABCA12, HSPG2, DUSP14, CORO7-PAM16, CC2D1B, IFNA6, TNFSF13B, TBC1D3G, MRPS35, SGTA, TRPM1, GABRB2, CD300E, MUC15, SERPINA9, PMP22, FBXO30, TCP11X2, PLGRKT, NHLH2, ING3, CCL2,
OR8D4, MAP7D1, TTLL10, NR3C1, FPR1, EIF3G, DVL2, ARIH1, DLGAP3, JADE1, NTS, TOB1, GPR15LG, TAC4, USP50, CCKAR, KRTAP10-10, PARP15, AZIN2, PEF1, OR51B2, GNAT2, P2RX3, ADGRE1, TREM1,
CFAP73, TOR3A, ING4, HAVCR2, ITK, CBFB, CTSK, KIF5A, IZUMO3, RGS9BP, RNF223, H2BC4, QTRT2, USP25, DDX18, FAM185A, GPAA1, TBX22, LEFTY1, DHDDS, MRGPRX2, TOMM5, TNNI3, RIPK3, UQCC1,
CDC14A, CD101, SCIMP, CEP44, LCE2B, EPX, CATSPERT, TNP1, CYP4F11, TES, CMTM8, ULBP3, GDNF, KRTAP5-4, FICD, CXXC1, UTS2B, RYK, ERLN, GNRH2, OR52N5, LCE2C, MS4A18, CCDC186, PLPPR2,
PMP2, BOLL, PRPF19, EBNA1BP2, GORASP1, TPH1, WBP2, FKBP15, SLC31A1, DCHS1, CT45A7, WNT1, WNT7B, WSB1, CD93, TTF2, SDF2L1, PRRT1B, RARG, HTATIP2, ITPKC, ARAP3, CSF1R, INF2, ZNF235,
SERPINA6, ITGB1, ZFP91, IL13RA2, NEK10, GUCA1C, IL36G, MTMR2, CCDC121, TUBB3, POGLUT3, RP1L1, GDF15, CCDC198, TRIM5, EBLN1, RNF7, STATH, CIROP, REELD1, SLC36A2, CAV2, ZSCAN5B, TMEM135, CLU,
SPDYE1, TOX2, TRIM55, ETS2, TRPV3, DYNLT4, KCTD20, ACCSL, PXT1, CD109, NRXN1, AKR1E2, CCDC160, PRAMEF6, TNIP1, GPD1L, USP17L1, NLRP2, NEU2, ZNF280A, NXPE2, GZMK, CADPS2, SPTA1, GLIPR1L2,
TET2, PRAMEF4, AHNAK, GPR87, SSU72L5, LDHA, SNX10, GSDMC, SLFNL1, SCGB2A2, COL10A1, PLPP6, CLEC7A, CLCN6, MTHFR, GJA1, NAA15, ACAD9, NOAZFP, SCOC, ZNF474, VPS41, STAT1, ZNF475, NKIRAS2,
SGPP2, ZNF133, OMG, CHST11, TMPRSS15, AADACL3, TBC1D2, XAGE1A, AP3S1, PRDM9, TECPR2, BTNL3, CCDC152, VTCN1, MAGEB18, CINP, CHD9NB, AADAT, CCL20, ATG13, ABCA8, FAM236C, CHI3L1, ZNF705B, JRK,
NFKBIE, HSD17B3, KRTAP19-8, MSANTD3-TMEFF1, IL31RA, RNF182, PCNX4, SPATA31F3, TMEM156, LSM14A, PTTG1, TAGLN2, BCL3, DAW1, CXCR5, SNAP25, SPATA12, SLC13A4, KRTAP19-4, SIGLEC10, LCNL1, AKR1B10, FHAD1, KCTD11, PLEKHM2,
HTR3A, TMT1B, WDR17, PTAFR, ZNF728, RAB18, SNX1, SLC41A3, CIAO2A, FKBP1C, TM2D1, MMP12, LRFN5, CFAP90, POLR1H, AGXT2, EZHIP, ALDH3B2, RPS19BP1, RPAP3, PSMD12, DCSTAMP, ZNF92, SDCBP2, DMAC1,
BTNL2, MRPS23, ST18, CASP12, LNX2, PPP2CA, FBLIM1, ZNF485, MOGAT1, NAA16, HAUS4, PRX, TUBGCP5, LCE2A, TDO2, RNPEPL1, ZBBX, POLR1B, DCLRE1A, CIITA, CSDE1, STXBP1, NHLRC2, RIPOR2, DUSP13A,
GPR107, NR1I3, FABP9, FUBP3, OR4F15, SEC14L1, CNOT12, FASLG, BPIFC, SEMA6C, RXFP1, RAB3B, LAG3, KRTAP5-2, CEP85L, ZNF134, PGK2, CDH10, SMPDL3A, SNTB1, AIFM2, SLC49A4, MT2A, KRT15, KRTAP10-4,
MKLN1, PCMT1, GAL3ST3, ZNF674, NUP43, SLC7A13, MUS81, CNGA1, MRGPRD, HGFAC, NOL12, RAB3IP, HBD, SLC41A2, CNN1, METAP2, TTK, VEGFD, VGF, SRXN1, NAT16, GZF1, DEDD2, AMOTL1, ZNF215,
NOP9, PRICKLE1, KLK6, KCNG1, S100P, ACD, PARD6A, COL5A2, ERMP1, RFFL, TRIP6, TMC6, NANOS1, TMEM120A, TRMU, PVALB, RGS2, NKIRAS1, PRR9, TBC1D17, CHRNB4, SIGLEC7, FETUB, SBK2, TRIM38,
ZNF562, TBC1D28, SYP, CCDC70, TTC21B, DDHD2, SLC9A8, SLC25A23, PCDHA9, RCAN1, OR4C46, OR5AS1, TOM1L1, ARL14, AP5M1, PITRM1, FYCO1, NME1-NME2, NME1, LRIF1, OOSP2, F11R, FGB, KLK2, RANBP6,
RDH13, NPIPA5, DNAJC12, GOLGA1, OR10K2, TAF3, SPATA4, MRPS6, MBL2, STAC, ABLIM3, FEZF2, OR12D1, ZNF226, NOLC1, CFHR3, TNFAIP6, PCDHA13, GTPBP4, IARS1, SPRR3, CCDC187, URM1, RAB11A, TBCE,
S100A12, ABI3BP, KRT28, SLC2A9, KIF3B, TMED9, HSPB3, PRSS55, MAGEB6, LRRFIP2, USP17L2, USP17L7, GPNMB, ZNG1F, SLC27A2, DDR2, IFI44L, F8, MYH16, OOSP4A, LMOD3, PIK3C2G, OR2H1, SLC22A7, RRP15,
GIMAP6, CALCB, OR11A1, BDKRB2, CEACAM1, GRAMD4, CLIC2, PLEKHG4, ANGPT1, VIT, PAEP, FOXA1, ZNF705A, RNF133, WASHC4, DMPK, DOP1B, CTNNB1, LY96, S100A7, REXO2, KRTAP19-6, FHIP2A, CR1L, CDH17,
PODN, ZNF75A, IGFL2, AGPAT1, GALNT8, PSMC6, GARIN1B, SRPK2, RNLS, RAB7A, ATP6V1D, TRAPPC3L, IFIT1, EFCAB13, KLHL3, DKK4, PLGLB1, OR4K14, OR5B2, TAF7, OR1B1, ATP6V1G3, MRPL13, NAT10, HAL,
COQ8B, CSNK1G3, RPP21, TSEN15, PLSCR5, KIAA1210, EMB, MED6, MARCHF7, VPS25, EXOC1, FSD2, PAGE3, TFG, ALDH1A1, CRYM, DDX60L, FBXO22, GBP6, TRIB1, CDK16, TAS2R4, SPATA20, DIPK2A, OR4S2,
PTP4A1, HCLS1, ZNF324B, PZP, ANAPC10, KRTAP4-9, LOC100996750, EPC2, OAS2, NXF1, TTC24, OR2B11, TINAGL1, C5AR1, INHBE, HS3ST2, DEFB115, LGR5, EPS8L1, CAPN8, TAFAZZIN, GREM1, ALDH3A1, PPIE, ABT1,
APOA5, TRAF3, DHRS3, CHD1L, HEPH, SPRR1B, MUC2, PIK3CA, FMO5, GPR34, COL14A1, SOD3, ACMSD, BDKRB1, LMTK2, IL23A, CTR9, OR10X1, IDS, LRRC43, ECM1, PARP14, TCL1A, PDE6H, BICDL1,
MSANTD3, KRTAP9-2, ATG16L2, NDUFA9, SYNPO2L, FER1L6, AKAP3, RHOBTB3, PBX1, PSORS1C1, LBR, SERP1, SERTAD1, OR2T5, OR11H1, TIPRL, ZFHX4, SLC10A4, UGT2B7, NEBL, G6PC2, BBX, UNC93A, KCNJ3, AFM,
TAS2R9, RBAK-RBAKDN, SSTR2, SNX20, LRRC70, TTC23, OR6F1, GALP, ARHGEF10, KRT38, OR52A1, ECM2, OR8H3, SERPINA2, GNAT3, LHFPL1, DMD, GDPD1, KCNK15, RIOK2, CPLX2, RFX3, ST8SIA5, SLC35B3, CXCL9,
GRAMD1C, DEFB131B, DEFB131A, CYP4A22, KRTAP21-1, CXCL10, LGALS12, OR4A16, OSTN, ENTREP1, UFM1, IYD, PLD4, LLGL1, SELENOK, KCTD16, SETD4, SPACA4, ERBB2, DEFB104B, PGA3, INSL4, GOLT1A, HOMEZ, TCN1,
PER2, PPM1M, UQCC6, SMIM20, AOC3, SGMS2, OR2A2, PLEKHA6, A4GNT, HESX1, IL33, SEC24A, CPAMD8, ZNRF2, SFI1, MGAT5B, MRGPRX4, HSFX4, MYSM1, TRPM6, TP53INP2, MYO16, CA9, BAZ2A, OR6K6,
APOL3, ERCC6L, EME1, SLC13A1, AQP10, SUSD6, PTPRM, SCYL3, DUSP22, RYR1, OR56A4, ALOXE3, DUSP28, ADAM28, TMEM39A, FARP1, SPATA31F1, ZNF789, SRI, ARHGAP9, PP2D1, CNGA3, IFI27, KLHL36, CCNI,
NECAB3, SELENOP, TINF2, FAM236A, RABGAP1, DIO2, ATP7A, PGK1, PHACTR1, IGFL1, CNTF, SNX13, DNASE1L3, SLC50A1, TRAPPC6A, DNPEP, ZMIZ1, SPG11, PLEKHM3, TRAK2, RHOH, CCDC149, TEX13D, RNASEL, HSPA13,
CA4, CYLC2, MGP, ABCG1, SNRPB2, SLC9A9, DUT-AS1, CTCF, RCOR3, COG2, PRAMEF33, EREG, SYS1, IFI30, CORO1A, TAMALIN, F9, PYDC2, CBLL1, GSTA3, FSHB, PBDC1, HSPB7, STMND1, SHISA5,
CPNE5, TBC1D19, RSPH3, DGUOK, CD163, OR4K13, OR2C1, ANKHD1-EIF4EBP3, PABIR1, RASGRP4, CNDP2, PMFBP1, CAPZA2, AGGF1, OR52I2, BDNF, KRABD2, TBC1D21, TMEM97, SF3B1, CEP70, INPP5K, ENAM, GNE, COA6,
OR14I1, ZIK1, DCUN1D1, UHMK1, TMEM116, PDIK1L, NAT8, IDI2, TAS2R50, ABHD16A, HSFX3, CHIA, RGPD2, SLC31A2, TNS4, LGALS16, BCOR, SCG3, CD2, IL10, OR52H1, IQCF3, RNASEH2A, EPPIN, RNF17,
PRKD1, OR8K5, MT1HL1, RGS21, OR4M2B, UBASH3B, SULT2A1, TRIM49, GSDME, ATP10B, KLK10, TM4SF4, PCDHB7, SLF2, ANKUB1, CDC20B, LMAN2, NAMPT, LSM10, IQCF2, H2BC12, ALG2, SEC61B, PAX4, FGFBP1,
SBDS, GRM5, PLB1, NKAPD1, KCNF1, GJB1, ZIM3, STAM, RTL3, NEK3, BSN, UGT1A3, USP17L30, RIC8B, USP17L28, USP17L22, USP17L23, USP17L20, MANEA, USP17L5, USP17L29, USP17L26, USP17L27, USP17L24, USP17L25,
GFI1, LCE1E, USP17L15, USP17L13, USP17L11, OR10K1, NDUFAF3, GABRG1, SPACA5, PTPRN2, MPPED2, OR8K1, TRPV1, OR4K2, DOT1L, TBL1X, PKD2L2, DKK1, BTN3A3, CATSPERE, AOAH, CSF2RB, UBE2B, HNF1A, CDKL3,
SP8, KRTAP6-1, EPYC, ARFGEF3, MARK1, ATP2C1, NAP1L2, ANKRD40, CALN1, SLC22A14, DYNLRB2, NUDT4B, H2BC6, SEC16B, DEFB103A, HDX, ZCWPW2, SNORC, NUP107, BPNT1, TAC3, ANKRD7, MPP3, RPS3A, CCDC191,
SERPINB5, ARTN, KRTAP4-6, FABP2, LRRN4CL, MIOX, IL15, KIF2C, PNKD, ARSJ, TCF7L2, DEFB103B, GPR4, LAMTOR3, SEC62, SCGB1D1, ELOF1, BRD2, GYS2, TAS2R13, SLC44A5, BAAT, SYNGAP1, PLCB4, NLGN1,
TYK2, WBP2NL, SYTL5, CHAMP1, APOBEC3C, CFAP20DC, MINDY1, PRUNE1, ZNHIT1, OR8S1, IQCF5, COQ4, MICU3, OR52E5, BPNT2, AP4B1, NPC1L1, JKAMP, L3HYPDH, PTPMT1, COX19, UBA52, AADACL2, DDX43, YTHDF3,
FKBP2, BEND2, GLO1, DNAAF5, SMIM5, IL38, CKS1B, RANBP17, METTL16, ATF5, SHC1, DEPDC5, DDI2, MAGEA10, CRY1, IFNL3, RTF2, MAPK13, ACTBL2, CEP295, FRG1, SETD1A, PDP2, CLEC12A, ZNF800,
ATOSA, VTI1A, SPEG, MYC, OR52E2, HDHD2, GOLGA6L7, KRTAP4-8, FBLN1, RAD17, WASH8P, EIF2D, GKAP1, CRHBP, COMMD2, BCL2L2, BLOC1S2, AFF4, RGPD1, SRBD1, CHRNA9, SLC43A3, CRISP3, PPP1R16B, IL2,
OR4C16, GOSR2, OR4N2, WHR1, TTC4, NISCH, GAST, PI4K2A, GIPR, FAM91A1, TMPRSS11D, GADL1, RERGL, KRTAP12-2, DENND6A, S100A9, CLEC5A, PPP1R10, LIPK, ATAD5, SELL, KRTAP9-1, TZMP1, GAPT, PROC,
OR5P2, VSNL1, PLA1A, MXD1, TNFSF15, GPN2, WDR11, CLCN3, NEK1, SCG2, MCAT, FDCSP, COLEC12, AMY1A, NOP56, GPR6, MPP2, HBG1, KRTAP12-1, KCTD17, KLHDC8B, PLAAT2, BMX, ADAMTS10, ADH6,
SLAMF7, BTG4, NEFL, SEPHS2, ANKRD42, MSI2, PPP3CC, CBR3, PPP2R3C, ARHGAP19, CSNK2A3, SESN2, TAAR1, MMRN2, GCN1, VPS13A, SLTM, FLCN, PDE7B, CNKSR2, ZNF90, BPIFA3, ZNF253, DRC11L, SMC3,
BNIP3L, SAMD4B, TGFBR1, GMFG, OR10A4, TPBG, KICS2, SAP30, ZNF655, NUDT16, BLVRB, SH2D5, FAM167B, ELF3, GREB1, MOK, FAM177B, STRADB, AWAT1, FOXK2, PIKFYVE, LAMB1, WDR6, FUT8, CHTOP,
MTMR11, ACTA2, CIBAR1, KDM5C, SLPI, CCL22, TMC3, CATSPERZ, PSMD14, CASC3, TMEM38A, NACA2, TFAP2B, KIF11, FABP1, TBC1D3K, TIPE3, IDE, TBC1D3E, RAB43, TPTE, IQANK1, ATF6B, GULP1, BCAS1,
ADAM22, SIRT2, IFIT1B, SEMA4C, TTC9, DDOST, ZNF506, HOXC10, KCNJ1, HELZ, PTGFR, CYB5R5, DPH3, HR, ANKRD37, CCDC12, KRTAP19-3, GPC6, OCRL, PRMT9, KLHL10, ZNF84, NDUFB4, AFF1, CLDN12,
MALSU1, H2AC4, SCGB1D4, KCNJ6, TSPAN1, H2BC1, H2AC1, WNT2B, IGF1, WDR49, ANGPTL4, CD1B, NR1I2, ADCY10, DKK2, LIN28B, OBI1, PCYT1A, GLI4, ABCC11, GJC3, APOA4, CASP7, DIO3, SOS1,
TRPM2, GJD4, SMLR1, PPIAL4E, ZNF581, ZNF580, UBR4, CALM3, SLC25A21, ZMPSTE24, CYP4B1, LGALS3, CHRNA6, ENTPD3, ALDH4A1, HSD11B1L, MICOS13, ITM2A, B4GALT2, RAB28, PPP1R11, VWCE, CHI3L2, CCDC183, CABS1,
RPS6KL1, PCK1, EPB41L4A, NECTIN2, RBM28, GRK4, ZRANB2, CBX3, MRPS15, ARHGEF26, RPL17-C18orf32, HNRNPA2B1, IMMT, TRMT9B, SPIN2B, RSAD1, GPRC5D, IL17F, CLEC16A, ZNF197, TNRC6A, ADCYAP1, TNFAIP1, IFT20, SFTPA1,
NRIP2, RNF216, METTL14, PRSS36, RRS1, TRAIP, RRP8, ILK, DEUP1, EDDM3B, IL20RB, UBD, SACK1E, HSPB9, SLC4A5, BPIFA1, GGTLC3, SMIM38, HOATZ, CRTAM, ZNF136, THRSP, SPMAP2, CDCP1, HLA-DRB1,
HLA-DRB5, PARP3, TSPY10, RPA3, SPADH, TEX12, FAM162B, DUS4L-BCAP29, OPN1MW3, DIAPH2, FAM156B, WDR81, DDX56, N4BP2L1, EVA1A, CD80, NDUFA5, KCNJ8, MRC2, CA5B, HDGFL1, GRM1, HERPUD2, ARHGEF16, SLC20A1,
TNRC6B, PRPF4, CDC26, HSFX1, ZNF660, DRD2, TUBG2, KCNJ9, CLDN22, PLPP7, UFD1, ANAPC2, TAS2R20, LCE2D, THUMPD3, SRGAP2, HMG20B, PCGF3, CYSTM1, FZD1, BIRC2, SH3RF2, ZNF395, SCGB3A2, FMO3,
EIF1AX, KCNK5, STMN2, CBY2, PINX1, PSORS1C2, MAGEA1, MAGEC2, GNB3, ASB2, MRPS33, LRCOL1, BOLA3, TNFRSF10D, FBXL6, OAF, ZNF727, EMD, PIGK
